response to interleukin-1 (GO:0070555)
Rattus norvegicus, miEAA, GO Annotations indirect mature

microRNAs (10):
- rno-miR-1-3p
- rno-miR-146a-5p
- rno-miR-195-5p
- rno-miR-203a-3p
- rno-miR-208b-3p
- rno-miR-21-5p
- rno-miR-23a-3p
- rno-miR-27a-3p
- rno-miR-29a-3p
- rno-miR-351-3p
